Organism: Homo sapiens
Source: miEAA, miRPathDB Reactome mature

microRNAs (13):
hsa-miR-100-5p hsa-miR-92a-3p hsa-miR-331-3p hsa-miR-5003-5p hsa-miR-324-5p hsa-miR-488-3p hsa-miR-200a-3p hsa-miR-653-5p hsa-miR-1180-3p hsa-miR-615-3p hsa-miR-186-5p hsa-miR-651-3p hsa-miR-454-3p

microRNA set: Autodegradation of the E3 ubiquitin ligase COP1
